Organism: Rattus norvegicus
Source: Alliance of Genome Resources disease annotations
Evidence codes: IEA electronic annotation

Associated genes (1):
- Apoe (apolipoprotein E): marker via orthology, IEA based on APOE (Hsa)

Further genes annotated to more specific terms (4):
Gpnmb Gsn Il31ra Osmr

Disease: primary cutaneous amyloidosis
An amyloidosis characterized by pruritus, skin scratching and by deposits of amyloid in the dermis.
Identifier: DOID:0050639
Synonyms: Amyloidosis IX; familial cutaneous lichen amyloidosis; familial lichen amyloidosis; familial primary localized cutaneous amyloidosis; PCA; primary localized cutaneous amyloidosis
Parent terms: is a Familial Amyloidosis; is a Genetic Skin Diseases
Child terms with annotated genes: Finnish type amyloidosis (1); primary localized cutaneous amyloidosis 1 (1); primary localized cutaneous amyloidosis 2 (1); primary localized cutaneous amyloidosis 3 (1)
